Gene list: intermediate stratum of r3Lim
Species: Mus musculus
Database: Enrichr library Allen Brain Atlas
Set type: genes expressed above or below the brain average in a brain structure
Resource: http://www.brain-map.org/

Up-regulated or higher (301):
Abca1, Abraxas2, Acoxl, Adamts14, Adamtsl3, Adgrg7, Agmat, Alkbh4, Als2cl, Ano4, Ap1g2, Apoa2, Aqp9, Arrdc3, Asah2, Asb13, Atmin, Atp5mf, Atp5pf, Batf, Bcl2, Bcl7b, Bltp3a, Brf2, C10ORF76,
C11ORF52, C11ORF53, C18ORF8, C19ORF81, C3ORF30, Ca1, Capn2, Caprin1, Casp14, Cast, Cbr1, Ccr7, Cdhr3, Cdk1, Cdv3, Cdx4, Cep290, Cgnl1, Chodl, Cidea, Cimap1a, Clec4a2, Clpb, Col14a1, Cops9,
Coq10a, Crygs, CST9L, Cyb5d1, Dach2, Dbh, Dcaf10, Ddx51, Dgcr2, Dipk1a, Dis3, Dlgap5, Dnai7, Dqx1, Eif1ax, Eif5a2, Entpd3, Eral1, Erich1, Esyt1, Ethe1, Evpl, Exoc2, Faf1, Fbln7,
Fbxo40, Fes, Fkbp11, Flt4, Fnta, Fstl1, Fyttd1, G0s2, Gabrp, Gem, Gfi1, Gfra4, Gga3, Gjb1, Gjb5, Glra4, Gmnn, Golt1a, Gpaa1, Gpr143, Gpr75, Gpsm1, Grap, Grhpr, Gsdmd,
Gsdme, Gstm3, Gsr, Hadha, Hccs, Hddc2, Hexd, Hhatl, Hibch, Hmg20b, Hmox1, Hsf2bp, Hspb2, Hycc1, Iah1, Iars2, Icam4, Il13ra2, Il1rl1, Inca1, Kat2b, Kazald1, Kcnj1, Kcnj14, Kcnq4,
Kctd15, Kdm2b, KIAA1614, Kif12, Ldhc, Liph, Lmod2, LOC390937, Lpin1, Lrba, Lrig2, Lrrc14b, Lrrc27, Lrrc61, Lysmd1, Lyzl4, M6pr, Mak16, Map3k13, Matn3, Med4, Megf11, Mep1b, Mipol1, Mocs3,
Mogs, Mrap2, Mrpl12, Mrpl22, Mrpl47, Mrps2, Ms4a5, Msh2, Pip, Mtap, N4bp2, Nacc2, Ncoa7, Neurod4, Neurog1, Nherf2, Nif3l1, Ninj1, Nipbl, Nol12, Nsmaf, Nup42, Odf4, Or4b1, Or51i1,
Or52b4, Orc5, P2rx5, P2rx6, P2ry2, Papln, Pappa, Pard3b, Parva, Pcolce2, Pcyt1b, Pfn3, Pglyrp2, Phip, Pigb, Pigz, Pkn3, Plcd4, Pls1, Pnpla6, Rpa2, Ppip5k2, Ppl, Prune2, Pstk,
Qrsl1, Qtrt2, Rab8a, Ramac, Rassf6, Reg3a, Rel, Rfk, Rhbdd3, Rinl, Rnaseh2a, Rnf128, Rprd2, S100a14, S100b, S100g, Samd4, Sarm1, Scamp1, Sdr39u1, Senp5, Sftpc, Sgca, Shisal2b, Siah3,
Sla2, Slc11a2, Slc18a3, Slc45a3, Slc4a9, Slc9d1, Spdya, Spr, Srpra, Stat2, Stk31, Stk32a, Supv3l1, Surf2, Sv2c, Syt15, Syt3, Taf6l, Tbc1d15, Tbc1d2b, Tcf15, Tfpi2, Tgm1, Tigd3, Tlx1,
Tmem207, Tmem213, Tmem43, Tmem62, Tmem71, Tmem86b, Tmigd1, Tnfsf14, Tnk2, Topbp1, Lcp1, TPD52L3, Trex2, Trip4, Tsen15, Tsen2, Tsks, Ttbk2, Ttk, Ttc9c, Tubb4a, Tyw2, Ubd, Ublcp1, Ubr1, Ufd1,
Ufsp2, Unc5cl, Upp2, Usp6nl, Vac14, Vezf1, Vipr2, Vps18, Wdr41, Wdr5b, Wdr86, Wee2, Yeats2, Zbtb25, Zdhhc19, Zdhhc3, Zfand2a, Zfp30, Zfp654, Zmym1, ZNF420, ZNF449, ZNF566, ZNF764, Zzz3

Down-regulated or lower (300):
Zfp551, MRGPRX4, Surf6, Zfp641, Srpx, Nlrp12, Kcnf1, Cd36, Nkain2, Col8a1, Cpne2, Cdh1, Cxcr1, Unc5d, KIAA2022, Pdzrn4, Aass, Cdon, Efna2, Ajap1, Ccnd1, Aebp1, Nrarp, Pcsk4, Hspa2,
Cdc25c, ZNF616, Boc, Prr14, Slc39a1, Mpzl3, C17ORF104, Meig1, Snx33, SLCO6A1, Gpr142, Pcdhga3, OR1I1, Lipg, Mettl8, Il5, Pcdhgb6, C1ORF189, Frmpd2, Or13j1, Kcng3, Osgep, Pkhd1l1, D2hgdh, Rab21,
Rybp, DEFB116, Slc1a3, Ms4a3, LOC100132146, Foxg1, Cdh9, Rnf169, Rnase12, Msx1, Adsl, Aloxe3, LOC100129924, Ccr8, Hrh2, Tnip3, Tceanc, Adamtsl1, Mcfd2, Pcdhga5, Arl4a, Zfp865, Unk, Serp2, Fbxw4,
Pcdhga4, C1qb, Id1, Oip5, Nat8b-ps, Mixl1, Ticam1, Vax1, Cpne5, Nek8, Gpr146, Ap1s3, Lamp3, Fcgr2b, Cldn22, Smagp, Dnajb13, H2bc7, Ripk3, Serpinb11, Rbm39, Fancl, Slco2a1, Mfge8, Nlrc4,
Clmn, Slurp1, Spmap2l, Cntnap3, Prelid2, Pcdhga7, Tom1, Pcdhga10, Zfp488, Osbpl3, Cxcl10, Dlk2, Itga1, 1700024G13Rik, Klrb1, Tec, Opn3, Fam124a, Serpina7, Dmbt1, Gpc4, C21ORF62, Nectin2, Sh2d7, Zdhhc11,
Cldn4, Slc9a2, Samd5, Hpse2, Zfp354a, Neurl2, Drc11, Gzma, Dapk2, Lax1, Rbm44, Il16, Adgrf2, Dhtkd1, Fzd3, Or2t6, Psme3ip1, Crip1, Rgma, Aif1, Spint2, C8ORF74, Fshr, Psme1, Mageb18,
Susd5, Synpo, Tgfb1, Axl, Mc3r, Mrpl14, Lrrc15, Foxa1, Ncoa3, Klf4, Pum2, Tlr9, Agap2, Zfp579, Lrrk2, KIF4A, Ttll6, Xbp1, Slc26a1, Igsf8, Gldc, Astn1, Gprasp3, C3ar1, Rcn1,
Tmem47, Nmral1, Pygl, Gpr132, Fcer1g, Ccdc27, E2f5, Fcgbp, Rnf215, CLEC18B, Fam110d, Pde7b, Terb1, Cpne7, Cxcr4, Npff, Fam120c, Hsd17b6, Sycp3, Pnliprp2, Khsrp, Tmem119, Gpat2, Apobec4, Casp2,
Mustn1, Rgn, Fezf1, Nfkbil1, Sh3yl1, Slc13a2, Txndc2, Mos, Morn2, Ppp1r1a, Hpcal4, LOC102288414, Wfdc5, Fam181b, C1qtnf2, Dntt, Col8a2, Prg2, Fer1l5, Nedd8, Lama4, Fos, Trip13, Marchf4, Polq,
Nt5dc3, Hipk2, Mzf1, Kdm6a, Mycbpap, Zfp667, Rhbg, Stag3, Smtnl2, Fbxl19, Hoxb1, Ahctf1, Marveld1, Gsc2, Acmsd, Fam167a, Gask1b, St14, Cyyr1, Cxcl14, Slc12a4, Bex4, Osr1, Gpr20, Atf5,
Abhd15, Taf6, Pgk2, Sar1a, Trem1, Sergef, Gria1, Tmem190, Nos3, Mdm4, Irf7, Ccdc63, Rasal3, Slc46a2, Glce, Hpx, Lims2, Pdgfc, Ramp2, Foxj2, Alg3, Id2, Gpr26, Adh4, Drd1,
Adam30, Ppil6, C1ORF177, Hspa12b, Eps8l2, OR5J2, Trpc7, C1ORF95, Podnl1, Lrrc38, Myod1, Or6a2, TTC30A, Txn2, Snai2, Grtp1, Cybb, Bsx, Gtf2a1, Prox1, Ppic, Setdb1, Tcp11l2, Dipk1c, Cntln
